Organism: Homo sapiens
Source: Probes & Drugs

Targets (7):
- BLM (BLM RecQ like helicase): biochemical pActivity 4.05
- FTL (ferritin light chain): biochemical pActivity 4.43
- KMT2A (lysine methyltransferase 2A): biochemical pActivity 5.9
- MAPT (microtubule associated protein tau): biochemical pActivity 4.82
- MEN1 (menin 1): biochemical pActivity 5.9
- NPSR1 (neuropeptide S receptor 1): biochemical pActivity 5.0
- PMP22 (peripheral myelin protein 22): biochemical pActivity 4.12

Compound: (Z)-Guggulsterone
